Organism: Salmonella enterica Typhimurium LT2
Source: iModulonDB, dataset core
Method: independent component analysis of an RNA expression compendium
Expression variance explained: 0.31%

Member genes:
- STM0699: putative cytoplasmic protein [Function unknown]
- potE (STM0700): APC family, putrescine/ornithine antiporter [Amino acid transport and metabolism]
- speF (STM0701): ornithine decarboxylase isozyme, inducible [Amino acid transport and metabolism]

iModulon: rpoN-associated iModulon
Category: Uncharacterized
